Organism: Homo sapiens
Source: Enrichr library Rare Diseases AutoRIF Gene Lists
Set type: genes associated with a disease
Resource: https://amp.pharm.mssm.edu/geneshot/

Genes (102):
- IGF1 (insulin like growth factor 1)
- CEBPA (CCAAT enhancer binding protein alpha)
- NFE2L2 (NFE2 like bZIP transcription factor 2)
- FASN (fatty acid synthase)
- DBP (D-box binding PAR bZIP transcription factor)
- DDIT3 (DNA damage inducible transcript 3)
- EGFR (epidermal growth factor receptor)
- CYP2E1 (cytochrome P450 family 2 subfamily E member 1)
- F2 (coagulation factor II, thrombin)
- CAD (carbamoyl-phosphate synthetase 2, aspartate transcarbamylase, and dihydroorotase)
- BAX (BCL2 associated X, apoptosis regulator)
- SCD (stearoyl-CoA desaturase)
- CYP7A1 (cytochrome P450 family 7 subfamily A member 1)
- ATG7 (autophagy related 7)
- KY (kyphoscoliosis peptidase)
- ACOX1 (acyl-CoA oxidase 1)
- MYD88 (MYD88 innate immune signal transduction adaptor)
- POLE (DNA polymerase epsilon, catalytic subunit)
- AFP (alpha fetoprotein)
- IL18 (interleukin 18)
- AHR (aryl hydrocarbon receptor)
- MTTP (microsomal triglyceride transfer protein)
- CD68 (CD68 molecule)
- SREBF2 (sterol regulatory element binding transcription factor 2)
- SIRT3 (sirtuin 3)
- C3 (complement C3)
- PCSK9 (proprotein convertase subtilisin/kexin type 9)
- APOE (apolipoprotein E)
- APOB (apolipoprotein B)
- GRP (gastrin releasing peptide)
- GCKR (glucokinase regulator)
- REN (renin)
- KEAP1 (kelch like ECH associated protein 1)
- TM6SF2 (transmembrane 6 superfamily member 2)
- CASP3 (caspase 3)
- PPARGC1A (PPARG coactivator 1 alpha)
- PGC (progastricsin)
- IRS1 (insulin receptor substrate 1)
- RHO (rhodopsin)
- CRP (C-reactive protein)
- HMOX1 (heme oxygenase 1)
- KIT (KIT proto-oncogene, receptor tyrosine kinase)
- LBP (lipopolysaccharide binding protein)
- FGF21 (fibroblast growth factor 21)
- PALM (paralemmin)
- CPT2 (carnitine palmitoyltransferase 2)
- PTGS2 (prostaglandin-endoperoxide synthase 2)
- MTOR (mechanistic target of rapamycin kinase)
- FADS2 (fatty acid desaturase 2)
- PTEN (phosphatase and tensin homolog)
- CCL2 (C-C motif chemokine ligand 2)
- VIP (vasoactive intestinal peptide)
- PNPLA3 (patatin like domain 3, 1-acylglycerol-3-phosphate O-acyltransferase)
- TGFB1 (transforming growth factor beta 1)
- TG (thyroglobulin)
- UCP1 (uncoupling protein 1)
- IL1B (interleukin 1 beta)
- LPL (lipoprotein lipase)
- FABP1 (fatty acid binding protein 1)
- IL6 (interleukin 6)
- ADIPOQ (adiponectin, C1Q and collagen domain containing)
- LDLR (low density lipoprotein receptor)
- TNF (tumor necrosis factor)
- CCL4 (C-C motif chemokine ligand 4)
- INS (insulin)
- HBA1 (hemoglobin subunit alpha 1)
- STAT3 (signal transducer and activator of transcription 3)
- CD14 (CD14 molecule)
- COL1A1 (collagen type I alpha 1 chain)
- MLXIPL (MLX interacting protein like)
- ACACA (acetyl-CoA carboxylase alpha)
- CD36 (CD36 molecule (CD36 blood group))
- DGAT2 (diacylglycerol O-acyltransferase 2)
- ANG (angiogenin)
- DGAT1 (diacylglycerol O-acyltransferase 1)
- F3 (coagulation factor III, tissue factor)
- HCCS (holocytochrome c synthase)
- PPARG (peroxisome proliferator activated receptor gamma)
- ALB (albumin)
- EBP (EBP cholestenol delta-isomerase)
- SREBF1 (sterol regulatory element binding transcription factor 1)
- ABCA1 (ATP binding cassette subfamily A member 1)
- HEBP1 (heme binding protein 1)
- HMGCR (3-hydroxy-3-methylglutaryl-CoA reductase)
- TLR4 (toll like receptor 4)
- FABP4 (fatty acid binding protein 4)
- IL10 (interleukin 10)
- SIRT1 (sirtuin 1)
- CASP1 (caspase 1)
- CD4 (CD4 molecule)
- FAS (Fas cell surface death receptor)
- MYC (MYC proto-oncogene, bHLH transcription factor)
- CPT1A (carnitine palmitoyltransferase 1A)
- XBP1 (X-box binding protein 1)
- BCL2 (BCL2 apoptosis regulator)
- NLRP3 (NLR family pyrin domain containing 3)
- HP (haptoglobin)
- GAN (gigaxonin)
- MBOAT7 (membrane bound acylglycerophosphatidylinositol O-acyltransferase MBOAT7)
- ABCG5 (ATP binding cassette subfamily G member 5)
- SRI (sorcin)
- PPARA (peroxisome proliferator activated receptor alpha)

Gene list: Visceral steatosis
